Organism: Homo sapiens
Source: Harmonizome dataset HuBMAP ASCT+B Augmented with RNA-seq Coexpression
Set type: cell type
Association: gene-cell type associations from curated genetic association studies
Measurement: association by various assays and literature curation

Genes (10):
CD52, CTSS, FCN1, LYZ, S100A12, S100A4, S100A6, S100A8, S100A9, VCAN

Gene set: Thoracic thymus_CT1_monocyte
